Organism: Homo sapiens
Source: Harmonizome dataset DisGeNET Gene-Phenotype Associations
Set type: phenotype
Association: gene-phenotype associations curated from genetic association studies
Measurement: genetic association by data aggregation from genome-wide association and other genetic association studies

Genes (17):
REN, CLCN5, CEP83, XPNPEP3, NUP107, NPHP4, NPHP3, GLIS2, NUP133, NPHP1, VPS33A, ITGA3, MYO1E, TMEM67, MUC1, UMOD, NPHS1

Set: Tubular Atrophy
The presence of renal tubules with thick redundant basement membranes, or a reduction of greater than 50% in tubular diameter compared to surrounding non-atrophic tubules. (Human Phenotype Ontology, HP_0000092)
Link: https://www.disgenet.org/browser/0/1/0/C1858395
